Organism: Mus musculus
Source: miEAA, GO Annotations indirect mature

microRNAs (6):
mmu-miR-29b-3p, mmu-miR-190a-5p, mmu-miR-324-3p, mmu-miR-29c-3p, mmu-miR-29a-3p, mmu-miR-297a-5p

microRNA set: negative regulation of skeletal muscle cell proliferation (GO:0014859)
